Organism: Mus musculus (genes given as human orthologs)
Source: Harmonizome dataset MPO Gene-Phenotype Associations
Set type: phenotype
Association: gene-phenotype associations from phenotyping studies of knockout mice
Measurement: association by various assays depending on phenotype

Genes (325):
FFAR1, TXNIP, APOBEC1, C3, ABCG5, GCGR, MARK2, SLC27A5, FABP4, SEC61A1, RRM2B, ANGPTL3, SORBS1, PTPN1, ABCA1, PPARG, SLC16A1, GUCY2C, RNF10, FGF23, SPART, STEAP4, LIPE, NCOA6, ALMS1,
LEPR, SCARB1, ABCG8, ANGPTL8, ELK4, KDM3A, NR1H4, PLSCR3, ADGRG6, APOA4, PANK1, ABCG1, G6PC2, IRS1, TLR4, LMF1, APOA1, LMNA, SLC37A4, LIF, SGMS2, FADS2, BAG3, PPARA, NR1D1,
AGRP, PRKCI, CHRM3, MSTN, ACACB, BCO2, PITPNA, LEP, OSMR, KLB, SLC51A, FGL1, FOXA1, CISD2, AGPAT2, TNF, THRB, SOAT2, APOC1, PLA2G12B, PLIN4, CACNA1B, OCA2, MTTP, ELMOD1,
PRLH, HTR2C, LRP6, ADIPOQ, PRKAR2B, CAT, MIR122, MARK4, TRPC2, USHBP1, ENTPD5, ITPRID2, GHR, LDLR, CEBPB, SLC38A10, ECI1, ZEB1, MYO7A, ARHGEF4, APOM, LPIN1, NPC1L1, ALPI, LPL,
SCD, TLR5, APC, OSBPL8, ADIPOR2, PPARGC1A, RAPGEF3, MIA2, AKT2, PRKAB2, SIRT3, ABHD5, CDKAL1, WRN, CAV1, DBI, NMU, CIDEB, HSD11B1, JAK1, PPARD, ALDH16A1, CREBBP, SLC40A1, GALR3,
LIPA, UMOD, PCMT1, GYS2, PNPLA2, SLC13A5, MAPK8IP1, PPP1R3C, CSF2, SERPINA12, GALC, AQP9, CXCL14, CNOT3, SOCS2, HSD3B7, ERCC1, G6PC1, INSIG1, CES1, MC4R, INS, VLDLR, TUB, DLL1,
PDE3B, CHKA, CEP19, PPARGC1B, STARD10, INPPL1, GCK, CBL, LIPI, CLOCK, SCP2, FTO, IL10, ABCB11, MUC2, SPP1, APOF, TRA2B, NEIL1, PLIN2, RGN, FOXA2, BSCL2, CPE, NOS3,
NR2C2, GPAM, PITX3, IGFBP3, FGF21, CAPZB, MGLL, CRBN, NCOA3, ARRDC3, CAVIN1, LIPC, BRD2, OMA1, PCK1, NR0B2, JUND, RETN, CBX6, FFAR3, NXPH4, FABP6, PIK3R1, DUSP1, UCP3,
FABP1, IRS2, SGO2, AMACR, GPIHBP1, SREBF1, APOC3, UBE2B, AKT1, ADCY10, SLC25A13, FOXO1, AEBP1, NEGR1, GNA11, SERTAD2, PROX1, DGAT1, OED, GRIN2D, LAMB2, TMEM167A, COL18A1, UBR1, CRTC1,
NUAK2, LYPD3, EGR1, CYP19A1, PHYH, BHMT, OSTM1, MECP2, DNAJC15, AQP3, G0S2, ANGPTL4, IL21R, LCAT, MFSD2A, KISS1R, GSTK1, GATM, HRH1, PLVAP, LIPG, HADH, CLPS, RSBN1, CIDEC,
DGAT2, ACOT13, HCN4, MC3R, CRHR2, OPA3, ANKRD26, TRPC3, AQP8, APOE, CPT1C, SESN2, AHSG, NQO1, SLC5A10, NCOA5, SERPINE1, MOGAT2, PRKAB1, NOS2, GPR26, GPRC6A, APOA5, HNF4A, SRA1,
PIK3CB, LDLRAP1, PLIN5, PRKCD, AGTR2, PPP1R3B, PDE6B, THRSP, PEX11A, USH1C, GNAS, FAM117B, PLAGL2, BGLAP, NR3C1, UCP1, NKX2-3, ADIPOR1, MIR378A, HIF1AN, ACOT11, HPN, SIK3, IL25, ADCYAP1,
CTH, SLC27A1, EPM2A, PRKG1, FFAR4, APOB, CEBPA, PRF1, CIDEA, CD36, INPP5K, SIRT7, CRH, GPR12, WWOX, PMCH, LGALS12, CEACAM1, INSR, FABP3, KCNA6, MGAT4A, KMT2B, NOS1, XDH

Gene set: abnormal triglyceride level
any anomaly in the concentration of triglyceride, a glycerol esterified at each of its three hydroxyl groups by a fatty acid; triglyceride is an important molecule for storage of fatty acids in adipose tissue (Mammalian Phenotype Ontology, MP_0000187)
Link: http://www.informatics.jax.org/searches/Phat.cgi?id=MP:0000187
